# PMC4404183 F2

Organism: Homo sapiens
Source: Enrichr library PFOCR Pathways 2023
Set type: genes read from a pathway figure of a published paper
Resource: https://pfocr.wikipathways.org/

Genes (21):
- BCL6 (BCL6 transcription repressor)
- EIF4E (eukaryotic translation initiation factor 4E)
- FOXD3 (forkhead box D3)
- FOXM1 (forkhead box M1)
- FOXO1 (forkhead box O1)
- HGF (hepatocyte growth factor)
- HNF4A (hepatocyte nuclear factor 4 alpha)
- IGF1R (insulin like growth factor 1 receptor)
- IRS1 (insulin receptor substrate 1)
- IRS2 (insulin receptor substrate 2)
- JAK2 (Janus kinase 2)
- PDK1 (pyruvate dehydrogenase kinase 1)
- PRL (prolactin)
- PRLR (prolactin receptor)
- PTEN (phosphatase and tensin homolog)
- RHEB (Ras homolog, mTORC1 binding)
- TCF7L2 (transcription factor 7 like 2)
- TPH1 (tryptophan hydroxylase 1)
- TPH2 (tryptophan hydroxylase 2)
- TSC1 (TSC complex subunit 1)
- TSC2 (TSC complex subunit 2)

Study: PMC4404183
